Organism: Homo sapiens
Source: Harmonizome dataset HMDB Metabolites of Enzymes
Set type: metabolite
Association: protein-metabolite associations by manual literature curation
Measurement: association by literature curation

Genes (80):
ACAP1, ASAP1, ATP10A, ATP10B, ATP10D, ATP11A, ATP11B, ATP11C, ATP8A1, ATP8A2, ATP8B1, ATP8B2, ATP8B3, ATP8B4, ATP9A, CAVIN2, INPP5D, INPPL1, PIGA, PIGB, PIGC, PIGF, PIGG, PIGH, PIGL,
PIGM, PIGN, PIGO, PIGQ, PIGS, PIGT, PIGU, PIGV, PIGW, PIGX, PIGY, PIGZ, PIK3C3, PIK3CA, PIK3CB, PIK3CD, PIK3CG, PIP4P1, PIP4P2, PISD, PITPNA, PITPNB, PITPNC1, PITPNM1, PITPNM2,
PITPNM3, PLA1A, PLCB1, PLCB2, PLCB3, PLCB4, PLCD1, PLCD3, PLCD4, PLCE1, PLCG1, PLCG2, PLCH1, PLCH2, PLCXD1, PLCXD2, PLCXD3, PLCZ1, PLEKHA8, PLSCR1, PLSCR2, PLSCR3, PLSCR4, PLSCR5, PLTP,
PREX1, PTDSS1, PTDSS2, PTEN, TPTE2

Gene set: PIP(16:2(9Z,12Z)/18:0)
Link: http://www.hmdb.ca/metabolites/HMDB09944
